Organism: Rattus norvegicus
Source: Rat Genome Database disease ontology annotations
Evidence codes: ISO sequence orthology

Genes annotated directly (1):
- Osgep (O-sialoglycoprotein endopeptidase): ISO from OMIM; ISO from ClinVar PMID:25741868

Disease: Galloway-Mowat syndrome 3
A Galloway-Mowat syndrome that has material basis in homozygous or compound heterozygous mutation in the OSGEP gene on chromosome 14q11.
Identifier: DOID:0080245
Synonyms: GAMOS3; OSGEP-RELATED CONDITION
Parent terms: is a autosomal recessive disease; is a Galloway-Mowat syndrome
